# protein serine/threonine kinase activity

Organism: Macaca mulatta
Source: Gene Ontology annotations
Aspect: molecular function
Evidence codes: IBA biological aspect of ancestor; IEA electronic annotation; ISS sequence or structural similarity

Catalysis of the reactions: ATP + protein serine = ADP + protein serine phosphate, and ATP + protein threonine = ADP + protein threonine phosphate.

Genes annotated directly (3):
- RIPK3 (receptor interacting serine/threonine kinase 3): enables, IEA; ISS
- STK4 (serine/threonine kinase 4): enables, IEA; IBA; ISS
- MOS (MOS proto-oncogene, serine/threonine kinase): enables, IEA; ISS

Genes annotated directly: enables, IEA (204):
AAK1, ABL1, ABR, ACVR1, ACVR1B, ACVR1C, ACVR2A, ACVR2B, ACVRL1, ADCY4, ALPK2, ALPK3, ARAF, ATP2C1, AURKC, BCKDK, BCR, BMPR1A, BMPR1B, BMPR2, BRAF, BRD2, BRSK1, BRSK2, BUB1,
BUB1B, CAMK1, CAMK1D, CAMK1G, CAMK2A, CAMK2B, CAMK2D, CAMK2G, CAMK4, CAMKK2, CASK, CDK1, CDK12, CDK13, CDK14, CDK15, CDK16, CDK17, CDK18, CDK19, CDK2, CDK3, CDK4, CDK5, CDK6,
CDK7, CDK8, CDK9, CDKL3, CDKL5, CIITA, CPNE3, CSNK1D, DCAF1, DCLK1, DGKA, DIPK1C, DMPK, DSTYK, EEF2K, EIF2AK1, EIF2AK2, EIF2AK3, EIF2AK4, ERF, EVI5L, FASTK, FPGT, GAK, GRK1,
GRK2, GRK3, GRK5, GRK6, GRK7, GSK3A, GSK3B, HASPIN, HTT, IRAK1, IRAK3, IRAK4, KALRN, KSR1, KSR2, LMTK1, LMTK2, LMTK3, LOC106992273, LOC704249, LRRK1, LRRK2, MAP2K1, MAP2K2, MAP2K3,
MAP2K4, MAP2K5, MAP2K6, MAP2K7, MAP3K10, MAP3K11, MAP3K14, MAP3K15, MAP3K19, MAP3K20, MAP3K21, MAP3K4, MAP3K5, MAP3K6, MAP3K7, MAP3K8, MAP3K9, MAP4K1, MAP4K2, MAP4K3, MAP4K5, MAPK10, MAPK8, MAPK9, MAPKAPK2,
MAPKAPK3, MAPKAPK5, MARK2, MARK3, MARK4, MKNK1, MKNK2, MYLK, MYLK2, MYLK3, MYLK4, NEK1, NEK11, NEK3, NEK5, NME1, NME3, NME7, NRK, OBSCN, PAK3, PCK2, PDIK1L, PDK3, PGK1,
PHKG1, PHKG2, PIK3CA, PIK3CB, PIK3CG, PIKFYVE, PKMYT1, PLK4, PLK5, PNCK, PRKACA, PRKACB, PRKACG, PRKG1, PRKG2, PRKX, RAF1, RIOK2, RIPK1, RIPK2, RIPK4, ROCK1, ROCK2, ROS1, RPS6KA1,
RPS6KA2, RPS6KA3, RPS6KA6, RPS6KB1, RPS6KC1, RPS6KL1, RSKR, SIK3, SPEG, STK35, STK36, STK38, STK40, SYK, TAF1, TGFBR1, TGFBR2, TNK1, TNK2, TNNI3K, TOP1, TRIO, TRPM6, TRPM7, TTN,
VPS35, WEE1, WEE2, ZNF592

Genes annotated directly: enables, IEA; IBA (123):
PRKD1 ALPK1 STK32B BMP2K MAST2 MAST3 PKN3 PIK3R4 PDPK1 PRKCG PRKCE CLK3 DYRK4 CDC42BPG PRKDC PRP4K SRPK2 MAPK4 STK3 CSNK1E PAK5 TAOK2 MAP4K4 CSNK1A1 CIT
CAMKK1 SMG1 PRKCB SIK2 RIOK1 MAP3K1 DYRK1A MAP3K12 PRKCA MOK STK26 PIM2 TLK1 PRKCI DYRK3 SGK1 ATM AURKA PKN1 STK11 ATR STT3A STK17A SNRK VRK2
MARK1 MAPK1 TNIK CLK2 SBK1 AKT3 WNK2 UHMK1 MASTL CDK10 MYO3B PRKCZ TAOK1 STK25 RPS6KB2 STK38L DAPK1 MAPK13 STK32A TTK TAOK3 STK17B NEK6 VRK1 CSNK1G2
HIPK2 CSNK1G3 CDC42BPA CDC42BPB NLK TLK2 HIPK3 MTOR PIM1 CLK4 PLK2 STK24 PRKCH HIPK1 NEK9 CDK20 NEK8 RIOK3 TTBK2 PAK1 MELK AKT2 CSNK1G1 PRKCD CDC7
ERN1 SRPK1 RPS6KA4 PRKD2 MAST4 STK16 LIMK1 PIM3 LIMK2 PRKCQ CSNK2A1 STK39 SLK DAPK2 CILK1 CSNK2A2 MINK1 PAK4 AKT1 RPS6KA5 LATS2 SIK1 WNK1

Genes annotated directly: enables, IBA; IEA (71):
ULK2 PINK1 STK32C CHUK NEK4 PSKH1 NEK2 PBK OXSR1 MAPK7 MAPK11 LATS1 TSSK2 DCLK3 MAPK3 TP53RK SRPK3 PLK3 NUAK2 FAM20C DAPK3 ERN2 ULK1 TSSK4 DYRK2
CLK1 PKN2 PRKAA2 CDK11 SGK2 STK33 IKBKB A0A5F8A759 PRKD3 ULK3 STK10 PAK2 SBK2 PASK MAPK12 TSSK6 MAP3K13 NIM1K MAPK6 MAST1 CSNK1A1L WNK3 HUNK F7B371 PAK6
CHEK2 SGK3 PRKAA1 MYO3A MAK CDKL1 NUAK1 CDKL2 TTBK1 DCLK2 TSSK3 MAPK14 IKBKE WNK4 TBK1 SBK3 AURKB HIPK4 PLK1 DYRK1B NEK7

Genes annotated directly: enables, IBA (12):
- A0A1D5RI02
- FJX1 (four-jointed box kinase 1)
- MAP3K2 (mitogen-activated protein kinase kinase kinase 2)
- MAP3K3 (mitogen-activated protein kinase kinase kinase 3)
- MAPK15 (mitogen-activated protein kinase 15)
- NRBP2 (nuclear receptor binding protein 2)
- PSKH2 (protein serine kinase H2)
- STK31 (serine/threonine kinase 31)
- STKLD1 (serine/threonine kinase like domain containing 1)
- TESK1 (testis associated actin remodelling kinase 1)
- TESK2 (testis associated actin remodelling kinase 2)
- VRK3 (VRK serine/threonine kinase 3)

Genes annotated directly: contributes to, IEA (4):
- RICTOR (RPTOR independent companion of MTOR complex 2)
- MAPKAP1 (MAPK associated protein 1)
- MLST8 (MTOR associated protein, LST8 homolog)
- RPTOR (regulatory associated protein of MTOR complex 1)

Shown not to apply (3):
- MLKL (mixed lineage kinase domain like pseudokinase): enables, IBA
- NRBP1 (nuclear receptor binding protein 1): enables, IBA
- WHR1 (winged helix repair factor 1): enables, IBA

Further genes annotated to more specific terms (18):
- A0A5F7ZRZ2
- AMHR2 (anti-Mullerian hormone receptor type 2)
- CAMKV (CaM kinase like vesicle associated)
- CCND3 (cyclin D3)
- CCNK (cyclin K)
- DGKQ (diacylglycerol kinase theta)
- HJV (hemojuvelin BMP co-receptor)
- LOC100427419 (lymphocyte antigen 6G6e)
- PDK1 (pyruvate dehydrogenase kinase 1)
- PDK2 (pyruvate dehydrogenase kinase 2)
- PDK4 (pyruvate dehydrogenase kinase 4)
- PHKA1 (phosphorylase kinase regulatory subunit alpha 1)
- PHKA2 (phosphorylase kinase regulatory subunit alpha 2)
- PRKAB2 (protein kinase AMP-activated non-catalytic subunit beta 2)
- PRKAG3 (protein kinase AMP-activated non-catalytic subunit gamma 3)
- SOSTDC1 (sclerostin domain containing 1)
- TGFBR3 (transforming growth factor beta receptor 3)
- TGFBR3L (transforming growth factor beta receptor 3 like)

Identifier: GO:0004674
Parent terms: is a protein kinase activity
Child terms with annotated genes: transmembrane receptor protein serine/threonine kinase activity (17); 3-phosphoinositide-dependent protein kinase activity (1); DNA-dependent protein kinase activity (2); AMP-activated protein kinase activity (4); calcium/calmodulin-dependent protein kinase activity (23); myosin light chain kinase activity (3); cyclic nucleotide-dependent protein kinase activity (6); cyclin-dependent protein serine/threonine kinase activity (29); eukaryotic translation initiation factor 2alpha kinase activity (4); diacylglycerol-dependent serine/threonine kinase activity (16); G protein-coupled receptor kinase activity (7); MAP kinase activity (15); MAP kinase kinase kinase activity (23); ribosomal protein S6 kinase activity (4); pyruvate dehydrogenase (acetyl-transferring) kinase activity (6); MAP kinase kinase kinase kinase activity (5); RNA polymerase II CTD heptapeptide repeat kinase activity (10); IkappaB kinase activity (3); calcium-dependent protein serine/threonine kinase activity (10); GTP-dependent protein kinase activity (1); histone H3S10 kinase activity (3); histone H3T11 kinase activity (1); histone H3T6 kinase activity (2); histone H2AXS139 kinase activity (3); histone H3S28 kinase activity (3); histone H2AS1 kinase activity (1); [hydroxymethylglutaryl-CoA reductase (NADPH)] kinase activity (2); [3-methyl-2-oxobutanoate dehydrogenase (acetyl-transferring)] kinase activity (1); tau-protein kinase activity (13); histone H3T3 kinase activity (2); Rho-dependent protein serine/threonine kinase activity (2); histone H1-4S187 kinase activity (1); histone H1-4S27 kinase activity (1); histone H1-4S35 kinase activity (1); histone H2BS36 kinase activity (2); histone H3T45 kinase activity (1); histone H2AT120 kinase activity (1)
